Transcription factor: CDX1 (caudal type homeobox 1)
Species: Homo sapiens
Database: ChEA3 tissue library, circulatory
Content: genes co-expressed with the factor in samples of this tissue

Co-expressed genes (300):
PGM5P4, RSPO1, HBBP1, ELANE, MASP1, HBE1, OSR2, OR7E47P, NKX6-1, SST, SLITRK6, AC104389.2, FTLP16, RP11-2G1.2, ADAMTS8, RP11-399D15.1, SGCZ, SMPDL3A, MTCYBP16, ASS1P6, PUDPP1, IQSEC3, TRBV7-9, QSOX1, SMIM43,
BDKRB2, GSTM5, LCE2B, GNG5P1, HR, ADAM33, DCN, CH17-13I23.2, PTGER1, AMBP, KCNG2, TCF21, DEFB108E, SNAP25, HS6ST1, SCML2P1, RP11-467I20.5, RIPOR3, WNT5A, LCE2C, SEMA3B, GUCA1A, RP11-144C9.1, TRBV5-8, TMEM190,
PLPP3, SOCS1, LAYN, RP11-114M1.3, TRPA1, MRGPRF, SPON2, TWIST2, FIBIN, ACOT12, DENND2A, SLC13A2, ANGPTL2, MFAP4, FGFR4, CDK15, AVPI1, VWA5A, PRRX2, C10orf105, CHN1, SLC38A4, KRT16P4, CALY, GCK,
SERPINF1, F10, PXK, LTBP4, RP5-1024G6.9, PF4V1, OR8G5, HMGCLL1, PCOLCE, TMEM119, GAPDHP26, GLIS1, CLDN23, ADH1A, RPS26P4, IGFBP4, JDP2, TNFRSF19, GLI1, RNF112, MMP23A, CYGB, NKX2-6, CCBE1, ATP6V0CP3,
PRRT1, FZD7, PODN, FBLN1, CD248, RASL11A, PC, SLC1A5, GSTM4, GLT8D2, HBG1, SIX1, LINC02881, HBD, GTF2IP1, PODNL1, CCDC177, C14orf132, OR10Q1, PLEKHO2, OLFML3, TWSG1, SLC51B, PGA5, TBX2,
SOWAHD, IGFBP5, NBPF3, INS-IGF2, IPPKP1, VSIR, CPA6, RP11-305A4.5, DTX4, A4GNT, SELENBP1, EEF1A1P20, NR2F1, GS1-259H13.13, ECM1, LRRN4CL, ESPNL, MFF, ALX4, WIPI1, TMEFF2, SMOC1, SFRP1, RPL23AP84, TBC1D2B,
SVEP1, GGT7, ALPL, MMP23B, HGF, RPS12P18, BHMT2, SLC13A3, PTN, FLRT1, SNAI2, FBLN5, EHBP1, CAPNS1P1, COX6B1P2, E2F6P2, GS1-541M1.2, MTRNR2L9, RP11-390C19.1, C1RL, RP11-421B23.2, RP11-449I17.9, RP11-168A11.4, ATP6V1B1, CTD-2533K21.2,
EEF1A1P37, MTND6P13, SLC6A9, VASN, PHGDH, FOXF1, THPO, RSPO2, COL6A1, LURAP1L, TOMM20P3, ANKRD35, NPY, RP11-759A9.2, TRAV30, RP11-12D5.5, SMIM10, JAKMIP3, PRYP6, FZD2, RARG, RP11-618K16.4, ELOVL3, RP11-782K4.1, NID2,
IRS1, PRSS12, B3GNT9, AZI2, GS1-388B5.1, COL5A2, CCL11, C1R, RAB3IL1, ACOX2, PRCD, EEF1A1P21, RAP2CP1, RP11-589C21.1, MXRA8, ADH5, COL1A1, MAPK15, SV2A, AMOT, LPAR1, SLC2A10, PNMA8B, LLPHP1, C1S,
ADAMTS1, EFS, ATF5, NFE2, PCDH18, PDE5A, KNDC1, MYH13, COL6A2, ZCCHC24, GREM1, ARHGAP20, SPESP1, PDGFRB, RP11-797H7.1, PTPRQ, PCDHGB7, SLC67A1, LEFTY1, CRYGN, MTCO3P42, ARHGEF25, DMGDH, CTSC, CXCL12,
MOXD1, PTGES, SGCE, RCOR2, RP11-736N17.9, GOLGA8VP, TNFRSF11B, NUMBL, MID1IP1, ACO1, DTWD1, PPIEL, NAALADL1, SMIM10L2B, CEBPD, SECTM1, EPHB3, ADM, ANKRD13A, AC026369.1, C4A, DLST, RARRES2, RP11-301M17.1, PITX2,
KREMEN1, EMILIN1, COL11A1, CTC-550M4.1, DNM1, RPSAP27, CRABP2, PTK7, MME, PDGFRA, MYO5BP2, SALL1, RARS2, CLMP, METTL24, SLC1A7, SNX21, ASS1, PID1, DSEL, MKX, RECK, THY1, DIPK1A, NFATC4
